Organism: Rattus norvegicus
Source: Gene Ontology annotations
Aspect: molecular function
Evidence codes: IDA direct assay; IEA electronic annotation; ISO sequence orthology

Genes annotated directly (2):
- Hsf1 (heat shock transcription factor 1): enables, IDA PMID:21512157
- Pcbp1 (poly(rC) binding protein 1): enables, IEA; ISO

Further genes annotated to more specific terms (13):
Terf1, Terf2, Nabp2, ENSRNOG00000069815, Hnrnpa2b1, Ctc1, Rpa1, Hnrnpa1, Stn1, Pot1b, Rpa2, Pot1, Rad50

GO term: sequence-specific single stranded DNA binding
Binding to single-stranded DNA of a specific nucleotide composition.
Identifier: GO:0098847
Parent terms: is a single-stranded DNA binding; is a sequence-specific DNA binding
Child terms with annotated genes: single-stranded telomeric DNA binding (13)
